Organism: Homo sapiens
Source: Orphanet rare diseases and associated genes

Associated genes (1):
- SORD (sorbitol dehydrogenase): disease-causing germline mutation(s) (loss of function), PMID:32367058 PMID:36943151

Disease: Distal muscle weakness-foot deformity-elevated sorbitol level-hereditary motor neuropathy
Identifier: ORPHA:700508
Parent terms: is a Autosomal recessive axonal hereditary motor and sensory neuropathy; is a Autosomal recessive distal hereditary motor neuropathy
